Set: Learning disability
Species: Homo sapiens
Database: Enrichr library Jensen DISEASES
Set type: genes associated with a disease
Resource: http://diseases.jensenlab.org/

Genes (18):
- NSD1 (nuclear receptor binding SET domain protein 1)
- POLR1F (RNA polymerase I subunit F)
- LRRC37A3 (leucine rich repeat containing 37 member A3)
- FERD3L (Fer3 like bHLH transcription factor)
- MECP2 (methyl-CpG binding protein 2)
- PTCHD1 (patched domain containing 1)
- MORN4 (MORN repeat containing 4)
- SLC17A5 (solute carrier family 17 member 5)
- SNX13 (sorting nexin 13)
- IMPACT (impact RWD domain protein)
- FAAH2 (fatty acid amide hydrolase 2)
- ZNF778 (zinc finger protein 778)
- LRFN2 (leucine rich repeat and fibronectin type III domain containing 2)
- NF1 (neurofibromin 1)
- CDH8 (cadherin 8)
- POLR3A (RNA polymerase III subunit A)
- FMR1 (fragile X messenger ribonucleoprotein 1)
- AFF2 (ALF transcription elongation factor 2)
